# racemase and epimerase activity

Organism: Saccharomyces cerevisiae S288C
Source: Gene Ontology annotations
Aspect: molecular function
Evidence codes: IEA electronic annotation

Catalysis of a reaction that alters the configuration of one or more chiral centers in a molecule.

Genes annotated directly (1):
- DCG1 (Dcg1p): enables, IEA

Further genes annotated to more specific terms (8):
YHR210C YMR099C RPE1 GAL10 PGI1 YNR071C SRY1 NNR1

Identifier: GO:0016854
Parent terms: is a isomerase activity
Child terms with annotated genes: racemase and epimerase activity, acting on amino acids and derivatives (2); racemase and epimerase activity, acting on carbohydrates and derivatives (6); NAD(P)HX epimerase activity (1)
